Organism: Arabidopsis thaliana
Source: Gene Ontology annotations
Aspect: cellular component
Further genes annotated only to more specific terms: 418
Evidence codes: IBA biological aspect of ancestor; IDA direct assay; IEA electronic annotation; TAS traceable author statement

Genes annotated directly (32):
- pde191 (Mitochondrial transcription termination factor family protein): located in, IDA PMID:26152711
- STN7 (Serine/Threonine kinase domain protein): is active in, IBA | located in, IDA PMID:26941194
- HCF244 (NAD(P)-binding Rossmann-fold superfamily protein): located in, IDA PMID:23027666
- AT5G15700 (DNA/RNA polymerases superfamily protein): located in, TAS PMID:18567673
- AT3G51870 (Mitochondrial substrate carrier family protein): is active in, IBA
- HCF153 (high chlorophyll fluorescence 153): located in, IDA PMID:16367957
- MSH1 (MUTL protein homolog 1): located in, IDA PMID:26584715
- LIL3:2 (Chlorophyll A-B binding family protein): located in, IDA PMID:24275650
- TAAC: is active in, IBA | located in, IDA PMID:17261580
- EX2 (UvrB/UvrC domain protein (DUF3506)): is active in, IBA | located in, IDA PMID:17540731
- EX1 (UvrB/UvrC domain protein (DUF3506)): is active in, IBA | located in, IDA PMID:17540731
- AT5G42310 (Pentatricopeptide repeat (PPR-like) superfamily protein): located in, IDA PMID:28261232
- AT1G56180 (ATP-dependent zinc metalloprotease): located in, IDA PMID:26702056
- APG2 (Sec-independent periplasmic protein translocase): located in, IDA PMID:19207210
- AT2G35260 (CAAX protease self-immunity protein): located in, IDA PMID:32198392
- FTSZ2-2 (Tubulin/FtsZ family protein): located in, IDA PMID:21439281
- NdhL (inorganic carbon transport protein-like protein): located in, IDA PMID:18388109
- HCF173 (high chlorophyll fluorescence phenotype 173): located in, IDA PMID:23027666
- KEA3 (K+ efflux antiporter 3): located in, IDA PMID:24794527; IDA PMID:27783435; IDA PMID:31053658
- AT2G45870 (Bestrophin-like protein): is active in, IBA | located in, IDA PMID:27216227
- PPL1 (PsbP-like protein 1): located in, IDA PMID:32277833
- YLMG1-1 (YGGT family protein): located in, IDA PMID:20359373
- ERD15 (dehydration-induced protein (ERD15)): located in, TAS PMID:10664126
- AT3G61320 (Bestrophin-like protein): is active in, IBA | located in, IDA PMID:27216227
- LHCB5 (light harvesting complex of photosystem II 5): located in, IDA PMID:16551629
- GGR (geranylgeranyl reductase): located in, IDA PMID:24275650
- AT1G56500 (haloacid dehalogenase-like hydrolase family protein): located in, IDA PMID:23818601
- AT1G54500 (Rubredoxin-like superfamily protein): is active in, IDA PMID:31358635
- APE1 (acclimation of photosynthesis to environment): located in, IDA PMID:40444696
- CH1 (Pheophorbide a oxygenase family protein with Rieske 2Fe-2S domain-containing protein): located in, IDA PMID:16537436
- LIL3:1 (Chlorophyll A-B binding family protein): located in, IDA PMID:24275650
- LHCB3 (light-harvesting chlorophyll B-binding protein 3): located in, IDA PMID:16551629

Genes annotated directly: located in, IEA (6):
- PETE1 (plastocyanin 1)
- petA (cytochrome f)
- DRT112 (Cupredoxin superfamily protein)
- petD (cytochrome b6/f complex subunit IV)
- psaC (photosystem I subunit VII)
- PSBR (photosystem II subunit R)

GO term: thylakoid membrane
The pigmented membrane of any thylakoid.
Identifier: GO:0042651
Parent terms: is a photosynthetic membrane
Child terms with annotated genes: photosystem II oxygen evolving complex (24); plastid thylakoid membrane (444)
